UDP-D-xylose:beta-D-glucoside alpha-1,3-D-xylosyltransferase activity
Gallus gallus, Gene Ontology annotations

Catalyzes the reaction: UDP-alpha-D-xylose + [protein with EGF-like domain]-3-O-(beta-D-glucosyl)-L-serine = UDP + [protein with EGF-like domain]-3-O-(alpha-D-xylosyl-(1->3)-beta-D-glucosyl)-L-serine.

Identifier: GO:0140563
Parent terms: is a UDP-xylosyltransferase activity
Aspect: molecular function
Evidence codes: IEA electronic annotation

Genes annotated directly (2):
- GXYLT2 (glucoside xylosyltransferase 2): enables, IEA
- GXYLT1 (glucoside xylosyltransferase 1): enables, IEA
